GO term: neurotrophin signaling pathway
Species: Danio rerio
Database: Gene Ontology annotations
Description: The series of molecular signals initiated by neurotrophin binding to its receptor on the surface of a target cell, and ending with the regulation of a downstream cellular process, e.g. transcription. Neurotrophins are a family of secreted growth factors that induce the survival, development, and function of neurons.
Identifier: GO:0038179
Synonyms: neurotrophin receptor signaling pathway
Parent terms: is a cell surface receptor signaling pathway; part of cellular response to growth factor stimulus
Child terms with annotated genes: nerve growth factor signaling pathway (8); neurotrophin TRK receptor signaling pathway (1)
Aspect: biological process
Evidence codes: IEA electronic annotation

Genes annotated directly (2):
- ntrk3a (neurotrophic tyrosine kinase, receptor, type 3a): involved in, IEA
- ntrk3b (neurotrophic tyrosine kinase, receptor, type 3b): involved in, IEA

Further genes annotated to more specific terms (9):
- akt1s1 (AKT1 substrate 1 (proline-rich))
- kidins220a (kinase D interacting substrate 220a)
- kidins220b (kinase D interacting substrate 220b)
- ngfa (nerve growth factor a (beta polypeptide))
- ngfb (nerve growth factor b (beta polypeptide))
- ntf3 (neurotrophin 3)
- ntf4 (neurotrophin 4)
- ntrk1 (neurotrophic tyrosine kinase, receptor, type 1)
- shoc2 (SHOC2 leucine rich repeat scaffold protein)
